Organism: Homo sapiens
Source: Enrichr library Rummagene signatures
Set type: gene sets mined from supplementary tables of open-access papers
Resource: https://rummagene.com/

Labelled up (19):
- ADAMTS1 (ADAM metallopeptidase with thrombospondin type 1 motif 1)
- APOD (apolipoprotein D)
- CDK5R1 (cyclin dependent kinase 5 regulatory subunit 1)
- CH25H (cholesterol 25-hydroxylase)
- DBP (D-box binding PAR bZIP transcription factor)
- EGR3 (early growth response 3)
- IGFBP4 (insulin like growth factor binding protein 4)
- LMCD1 (LIM and cysteine rich domains 1)
- MMP13 (matrix metallopeptidase 13)
- MMP9 (matrix metallopeptidase 9)
- NR4A1 (nuclear receptor subfamily 4 group A member 1)
- PLAGL1 (PLAG1 like zinc finger 1)
- RGS2 (regulator of G protein signaling 2)
- RGS3 (regulator of G protein signaling 3)
- SERPINE1 (serpin family E member 1)
- SRF (serum response factor)
- TFPI (tissue factor pathway inhibitor)
- THBS1 (thrombospondin 1)
- VEGFC (vascular endothelial growth factor C)

Set: PMC7889351-6664453.f1.docx-1-up-regulated Genes N 21 1 53
Study: PMC7889351
